negative regulation of histone phosphorylation
Homo sapiens, miEAA, miRPathDB GO Biological process mature

microRNAs (1):
- hsa-miR-181a-5p
